# hereditary coproporphyria

Organism: Rattus norvegicus
Source: Alliance of Genome Resources disease annotations
Evidence codes: IEA electronic annotation

An autosomal dominant porphyria that is due to a deficiency of COPROPORPHYRINOGEN OXIDASE in the LIVER, the sixth enzyme in the 8-enzyme biosynthetic pathway of HEME. Clinical features include both neurological symptoms and cutaneous lesions. Patients excrete increased levels of porphyrin precursors, 5-AMINOLEVULINATE and COPROPORPHYRINS.

Associated genes (1):
- Cpox (coproporphyrinogen oxidase): marker via orthology, IEA based on CPOX (Hsa) | implicated via orthology, IEA based on CPOX (Hsa), Cpox (Mmu)

Identifier: DOID:13269
Synonyms: coproporphyria; coproporphyrinogen oxidase deficiency; CPO deficiency; CPOX deficiency; CPOX-related condition; CPOX-related disorders
Parent terms: is a digenic disease; is a acute porphyria; is a Hepatic Porphyrias
